ZNF687 (zinc finger protein 687)
Homo sapiens, ChEA3 tissue library, muscle

Content: genes co-expressed with the factor in samples of this tissue

Co-expressed genes (300):
BAG6, DHX30, PRRC2A, HCFC1, SBF1, ZNF282, PATZ1, TAB1, SF3A1, SETD1A, AXIN1, MAML1, UBE2O, NELFA, LRRC14, TSC2, PELP1, UPF1, ATG2A, DAB2IP, GTPBP1, PYGO2, ZNF496, ZNF512B, TIGD5,
GIT1, FBRS, INTS1, DGCR2, ARHGEF11, KDM4B, SMG5, MARK2, REXO1, CASKIN2, DNM2, GTF3C1, STRN4, SCRIB, PI4KA, ZNF629, HDAC5, ZNF48, MGRN1, PPP1R26, ZC3H3, GOLGA2P7, KDM2B, DVL2, EDC4,
KMT2B, CPSF1, TNRC18, XAB2, UNK, IRF2BP1, PI4KB, CABIN1, MBD3, BSN, LLGL1, TBC1D10B, ZNF362, TELO2, FLOT2, KLHL22, PSKH1, BCOR, ADD1, ZNF219, KDM5C, SCAP, PRRC2B, PPP6R1, FZR1,
APBB1, HIRA, GTF3C2, GRK6, SRF, RABL6, SCAF1, CIC, ZNF777, MRTFA, LARP1, ABCD1, PAK4, JUP, MTA1, BRAT1, CSNK1D, WDR6, DENND1A, PIAS4, INPP5E, SRCAP, MED16, ANAPC2, USP20,
GTF3C5, PRR12, MED25, ZNF74, SUPT5H, COQ8B, ZNF689, CRTC1, LDB1, BTBD2, DCAF15, BRD1, TSEN54, ARID1A, BAHCC1, KHNYN, SNAP47, BAP1, ZNF740, RAB40C, PI4KAP2, STARD3, PTPA, PKN1, GRAMD4,
ZBTB42, CRAMP1, GIGYF1, TRIM28, TPRN, SF3A2, OBSL1, CTDSP1, BCL9, MCM3AP, AMBRA1, AGAP3, BRPF3, ACVR1B, ZNF446, CTB-50L17.10, GEMIN4, RANBP3, VARS2, AP3D1, ZNF319, IGHMBP2, ZGPAT, PPP1R37, NUP62,
SGSM2, SYMPK, ZER1, KRABD3, RNF44, TMEM94, CCDC85C, RGP1, PPP2R1A, PIGQ, ZC3H4, SCYL1, RHOBTB2, MEGF8, IP6K1, MADD, ZBTB12, PPP5C, PEX14, NCKIPSD, ZNF444, POLRMT, PBX2, BCAR1, MCRS1,
PHF2, RALGDS, ZNF517, TRMT2A, PCIF1, CDC34, ZFTRAF1, KLHDC8B, PRPF8, SALL2, ATG9A, KLC4, MAP1S, ZNF574, TOP3B, SNRNP200, SPPL2B, C16orf96, PTOV1, MLLT1, DNAAF5, CIZ1, PLEKHM2, SMARCB1, HNRNPUL1,
CUL9, TAOK2, TCOF1, PKN3, NUP210, TBC1D25, RAI1, NELFB, NISCH, RP11-561C5.4, POM121, PHRF1, CDIP1, TMEM129, INTS15, RPAP1, ZBTB22, CCDC97, CSK, RLN2, GMEB2, FAM234A, PRPF19, MEPCE, CHERP,
MACROH2A2, AARS2, NXN, FBXL19, VAC14, BAZ2A, H1-10, GTPBP3, ADAMTS13, CBX2, UBALD1, BCL9L, E4F1, USP21, MIGA2, CAMSAP3, PAGR1, RAB11FIP3, DIPK1B, DEAF1, TBKBP1, SZRD1, TEAD3, ZMYM3, DNAJB2,
MECP2, ZNF821, FAM3A, MGAT3, GRID2IP, CALM3, MKRN1, KLHL25, ZNF768, TMEM63B, NR2F6, MED12, CALY, LARS2, MED24, VPS37C, SSBP3, SYNGR1, ABCA2, FHIP1B, ATXN2L, SOX12, DOT1L, SAMD4B, GGA3,
GARIN5A, TBL3, ULK1, PHF12, ABCA3, PTPN23, PTDSS2, GLI4, AAMP, ZNF142, EDC3, TAF6, YY1, GRAMD1A, GSE1, GBA2, BRPF1, MLST8, HIC2, RADIL, CTBP1, PRCC, RNF40, RARA, TSC22D4
